GO term: granulocyte colony-stimulating factor receptor binding
Species: Xenopus tropicalis
Database: Gene Ontology annotations
Description: Binding to a granulocyte colony-stimulating factor receptor.
Identifier: GO:0005130
Synonyms: G-CSF receptor ligand; GC-SF receptor ligand; granulocyte colony stimulating factor receptor binding
Parent terms: is a cytokine receptor binding; is a growth factor receptor binding
Aspect: molecular function
Evidence codes: IBA biological aspect of ancestor

Genes annotated directly (1):
- csf3 (colony stimulating factor 3): enables, IBA
